hnrnpk
Homo sapiens, Harmonizome dataset GeneRIF Biological Term Annotations

heterogeneous nuclear ribonucleoprotein K. This gene belongs to the subfamily of ubiquitously expressed heterogeneous nuclear ribonucleoproteins (hnRNPs). The hnRNPs are RNA binding proteins and they complex with heterogeneous nuclear RNA (hnRNA). These proteins are associated with pre-mRNAs in the nucleus and appear to influence pre-mRNA processing and other aspects of mRNA metabolism and transport. While all of the hnRNPs are present in the nucleus, some seem to shuttle between the nucleus and the cytoplasm. The hnRNP proteins have distinct nucleic acid binding properties. The protein encoded by this gene is located in the nucleoplasm and has three repeats of KH domains that binds to RNAs. It is distinct among other hnRNP proteins in its binding preference; it binds tenaciously to poly(C). This protein is also thought to have a role during cell cycle progession. Several alternatively spliced transcript variants have been described for this gene, however, not all of them are fully characterized. [provided by RefSeq, Jul 2008] (NCBI Entrez Gene Database, 3190)

Set type: biological term
Association: gene-biological term associations from literature-supported statements describing functions of genes
Measurement: association by literature curation

Genes (15):
- ANGPT1 (angiopoietin 1)
- HNRNPK (heterogeneous nuclear ribonucleoprotein K)
- TP53 (tumor protein p53)
- CCN2 (cellular communication network factor 2)
- SET (SET nuclear proto-oncogene)
- MMP3 (matrix metallopeptidase 3)
- CCK (cholecystokinin)
- XRN2 (5'-3' exoribonuclease 2)
- PURA (purine rich element binding protein A)
- BCL2L1 (BCL2 like 1)
- GSK3B (glycogen synthase kinase 3 beta)
- NEAT1 (nuclear paraspeckle assembly transcript 1)
- MYC (MYC proto-oncogene, bHLH transcription factor)
- AURKA (aurora kinase A)
- PTGS2 (prostaglandin-endoperoxide synthase 2)
